Regulon: CBF4 binding targets (part 1 of 2)
Species: Arabidopsis thaliana
Database: Plant Cistrome DAP-seq (O'Malley et al. 2016)
Family: AP2EREBP
Product: C-repeat-binding factor 4
GEO sample: GSM1925061
Assay: DAP-seq on native, methylated leaf genomic DNA
Peaks: 10898
Target rule: peak summit from 1,000 bp upstream to 200 bp downstream of the gene start

Genes with a peak near their start (4111):
3xHMG-box2, 4CL8, 5PTASE11, A/N-InvA, AAE1, AAE12, AAO3, AAP3, AAPT1, AAR3, ABCA8, ABCB1, ABCB16, ABCB9, ABCC14, ABCE2, ABCG12, ABCG19, ABCG27, ABCG32, ABCG34, ABCG41, ABCG5, ABCI10, ABCI16,
ABCI19, ABCI21, ABF1, ABO5, ABR1, ACA2, ACA4, ACBP4, ACBP5, ACD1-LIKE, ACD32.1, ACHT2, ACHT3, ACHT4, ACR3, ACR7, ACS10, ACS4, ACS5, ACS8, ACT8, ADA2A, ADF11, ADF5, ADH1,
ADK, ADK1, ADS2, ADT1, AFH1, AFP2, AGAL1, AGC2-1, AGD8, AGF1, AGL103, AGL14, AGL15, AGL23, AGL24, AGL28, AGL52, AGL58, AGL65, AGL67, AGL71, AGL75, AGL98, AGO10, AGP1,
AGP18, AGP23, AGP6, AHP5, AIG2L, AIL7, AIP2, AIRP1, AIRP2, AK-LYS1, AKR4C10, AKRP, ALAAT2, ALC, ALDH3I1, ALE2, ALF4, ALG12, ALL1, ALMT9, AMK2, AMR1, AMSH1, AMT1;2, AMT1;3,
AMY3, AN, AO, AOP3, AP4.3A, APC1, APC2, APC7, APD2, APEM9, APG8A, APG8H, APK2B, APK3, APK4, APL, APL1, APPB1, APRL4, AR781, ARA-2, ARABIDILLO-1, ARC5, ARC6, ARCK1,
ARF10, ARF16, ARF17, ARF18, ARFC1, ARI8, ARPN, ARR6, ARR7, ArRABA1h, ARSK1, ASA2, ASF1B, ASG4, ASHR2, ASIL2, ASPGA1, AT-P4H-1, AT1G01130, AT1G01210, AT1G01230, AT1G01305, AT1G01310, AT1G01350, AT1G01440,
AT1G01448, AT1G01453, AT1G01471, AT1G01930, AT1G01940, AT1G01970, AT1G01990, AT1G02020, AT1G02070, AT1G02270, AT1G02305, AT1G02330, AT1G02660, AT1G02670, AT1G02890, AT1G03020, AT1G03022, AT1G03220, AT1G03260, AT1G03270, AT1G03350, AT1G03520, AT1G03700, AT1G03730, AT1G03740,
AT1G04030, AT1G04200, AT1G04430, AT1G04560, AT1G04570, AT1G04625, AT1G04670, AT1G04684, AT1G04910, AT1G04945, AT1G04985, AT1G05030, AT1G05140, AT1G05340, AT1G05380, AT1G05562, AT1G05720, AT1G05730, AT1G05740, AT1G05860, AT1G05920, AT1G06000, AT1G06010, AT1G06070, AT1G06120,
AT1G06170, AT1G06640, AT1G06720, AT1G06730, AT1G06923, AT1G07128, AT1G07200, AT1G07210, AT1G07590, AT1G07615, AT1G07728, AT1G07840, AT1G07870, AT1G07901, AT1G08005, AT1G08165, AT1G08270, AT1G08280, AT1G08400, AT1G08410, AT1G08530, AT1G08760, AT1G08845, AT1G08870, AT1G08890,
AT1G09483, AT1G09590, AT1G09640, AT1G09730, AT1G09920, AT1G10090, AT1G10150, AT1G10350, AT1G10410, AT1G10585, AT1G10747, AT1G10770, AT1G10865, AT1G10980, AT1G11010, AT1G11020, AT1G11100, AT1G11110, AT1G11125, AT1G11380, AT1G11390, AT1G11550, AT1G11560, AT1G11608, AT1G11640,
AT1G11655, AT1G11765, AT1G11770, AT1G11785, AT1G11850, AT1G11930, AT1G12380, AT1G12390, AT1G12411, AT1G12440, AT1G12470, AT1G12500, AT1G12760, AT1G12890, AT1G12990, AT1G13350, AT1G13370, AT1G13820, AT1G13930, AT1G14590, AT1G14670, AT1G14680, AT1G14710, AT1G14940, AT1G15530,
AT1G15540, AT1G15590, AT1G15825, AT1G15830, AT1G15850, AT1G15860, AT1G16022, AT1G16210, AT1G16220, AT1G16445, AT1G16480, AT1G16489, AT1G16520, AT1G16680, AT1G16705, AT1G16800, AT1G16840, AT1G16850, AT1G16858, AT1G16860, AT1G16916, AT1G17350, AT1G17545, AT1G17630, AT1G17670,
AT1G17830, AT1G17940, AT1G18070, AT1G18265, AT1G18290, AT1G18382, AT1G18415, AT1G18430, AT1G18440, AT1G18460, AT1G18486, AT1G18490, AT1G18745, AT1G19025, AT1G19040, AT1G19110, AT1G19290, AT1G19310, AT1G19400, AT1G19410, AT1G19460, AT1G19500, AT1G19530, AT1G19710, AT1G19960,
AT1G20070, AT1G20132, AT1G20270, AT1G20280, AT1G20310, AT1G20460, AT1G20490, AT1G20530, AT1G20810, AT1G20920, AT1G20990, AT1G21010, AT1G21470, AT1G21790, AT1G22065, AT1G22270, AT1G22470, AT1G22670, AT1G22720, AT1G22730, AT1G22830, AT1G22980, AT1G23074, AT1G23149, AT1G23150,
AT1G23270, AT1G23300, AT1G23330, AT1G23560, AT1G23600, AT1G23610, AT1G23830, AT1G24265, AT1G24320, AT1G24330, AT1G24420, AT1G24560, AT1G24577, AT1G24600, AT1G24620, AT1G25240, AT1G25320, AT1G25370, AT1G25400, AT1G25682, AT1G26100, AT1G26200, AT1G26235, AT1G26270, AT1G26290,
AT1G26450, AT1G26490, AT1G26500, AT1G26640, AT1G26650, AT1G27000, AT1G27100, AT1G27120, AT1G27150, AT1G27170, AT1G27200, AT1G27210, AT1G27213, AT1G27470, AT1G27640, AT1G27710, AT1G27890, AT1G27990, AT1G28000, AT1G28135, AT1G28500, AT1G28530, AT1G28540, AT1G28570, AT1G28580,
AT1G28610, AT1G28680, AT1G28685, AT1G28690, AT1G29030, AT1G29041, AT1G29270, AT1G29470, AT1G29530, AT1G29540, AT1G29670, AT1G29720, AT1G29760, AT1G29800, AT1G30016, AT1G30250, AT1G30350, AT1G30590, AT1G30630, AT1G30640, AT1G30740, AT1G30800, AT1G31050, AT1G31150, AT1G31240,
AT1G31550, AT1G31720, AT1G31940, AT1G31990, AT1G32172, AT1G32250, AT1G32280, AT1G32290, AT1G32470, AT1G32600, AT1G32928, AT1G33170, AT1G33230, AT1G33265, AT1G33270, AT1G33440, AT1G33530, AT1G33600, AT1G33670, AT1G34060, AT1G34110, AT1G34220, AT1G34340, AT1G34560, AT1G34580,
AT1G35180, AT1G35181, AT1G35430, AT1G35550, AT1G36150, AT1G43666, AT1G44542, AT1G44740, AT1G44770, AT1G44780, AT1G45010, AT1G45160, AT1G45165, AT1G45170, AT1G45180, AT1G45234, AT1G45688, AT1G47495, AT1G47530, AT1G47730, AT1G47915, AT1G47920, AT1G48145, AT1G48150, AT1G48160,
AT1G48170, AT1G48570, AT1G48745, AT1G49200, AT1G49280, AT1G49390, AT1G49460, AT1G49475, AT1G49500, AT1G49750, AT1G50290, AT1G50450, AT1G50660, AT1G50910, AT1G50920, AT1G50954, AT1G51090, AT1G51270, AT1G51320, AT1G51370, AT1G51380, AT1G51405, AT1G51410, AT1G51805, AT1G51820,
AT1G51823, AT1G51840, AT1G51970, AT1G52100, AT1G52270, AT1G52660, AT1G53010, AT1G53060, AT1G53200, AT1G53210, AT1G53340, AT1G53345, AT1G53400, AT1G53540, AT1G53542, AT1G53633, AT1G53935, AT1G54290, AT1G54300, AT1G54420, AT1G54520, AT1G54575, AT1G54670, AT1G54700, AT1G54890,
AT1G54920, AT1G55090, AT1G55160, AT1G55220, AT1G55365, AT1G55380, AT1G55546, AT1G55590, AT1G55615, AT1G55625, AT1G55630, AT1G55750, AT1G55790, AT1G55820, AT1G55880, AT1G55890, AT1G55950, AT1G56270, AT1G56345, AT1G56350, AT1G56385, AT1G56423, AT1G57610, AT1G57613, AT1G57730,
AT1G57860, AT1G58037, AT1G58060, AT1G58070, AT1G58120, AT1G58122, AT1G58170, AT1G58220, AT1G58225, AT1G58235, AT1G58248, AT1G59550, AT1G59660, AT1G59675, AT1G59833, AT1G59960, AT1G59970, AT1G60200, AT1G60230, AT1G60380, AT1G60400, AT1G60505, AT1G60525, AT1G60580, AT1G60750,
AT1G60760, AT1G61100, AT1G61150, AT1G61390, AT1G61500, AT1G61575, AT1G61590, AT1G61620, AT1G61750, AT1G62010, AT1G62085, AT1G62301, AT1G62330, AT1G62333, AT1G62730, AT1G62760, AT1G62975, AT1G63080, AT1G63230, AT1G63310, AT1G63340, AT1G63730, AT1G63810, AT1G63820, AT1G63830,
AT1G64150, AT1G64405, AT1G64490, AT1G64500, AT1G64580, AT1G64760, AT1G64820, AT1G64890, AT1G65070, AT1G65080, AT1G65342, AT1G65490, AT1G65907, AT1G66130, AT1G66235, AT1G66360, AT1G66475, AT1G66480, AT1G66500, AT1G66510, AT1G66553, AT1G66650, AT1G66760, AT1G66870, AT1G66920,
AT1G67130, AT1G67310, AT1G67328, AT1G67350, AT1G67360, AT1G67365, AT1G67620, AT1G67820, AT1G67850, AT1G67856, AT1G67865, AT1G67900, AT1G67920, AT1G67950, AT1G68070, AT1G68080, AT1G68180, AT1G68250, AT1G68270, AT1G68470, AT1G68500, AT1G68568, AT1G68570, AT1G68770, AT1G68940,
AT1G69080, AT1G69210, AT1G69250, AT1G69480, AT1G69790, AT1G70000, AT1G70050, AT1G70130, AT1G70150, AT1G70270, AT1G70400, AT1G70640, AT1G70650, AT1G71240, AT1G71410, AT1G71490, AT1G71500, AT1G71530, AT1G71730, AT1G71740, AT1G71760, AT1G71828, AT1G71850, AT1G71865, AT1G71950,
AT1G72070, AT1G72080, AT1G72090, AT1G72110, AT1G72120, AT1G72140, AT1G72160, AT1G72170, AT1G72190, AT1G72210, AT1G72240, AT1G72430, AT1G72530, AT1G72620, AT1G73020, AT1G73066, AT1G73180, AT1G73480, AT1G73530, AT1G73750, AT1G73810, AT1G73850, AT1G73875, AT1G73920, AT1G74330,
AT1G74350, AT1G74370, AT1G74410, AT1G74545, AT1G74840, AT1G75163, AT1G75166, AT1G75170, AT1G75210, AT1G75388, AT1G75600, AT1G75670, AT1G75710, AT1G75860, AT1G75870, AT1G75891, AT1G75900, AT1G76020, AT1G76050, AT1G76065, AT1G76170, AT1G76185, AT1G76270, AT1G76380, AT1G76580,
AT1G76590, AT1G76640, AT1G76700, AT1G76870, AT1G76920, AT1G77010, AT1G77420, AT1G77600, AT1G77620, AT1G77640, AT1G77680, AT1G77780, AT1G77830, AT1G77840, AT1G77880, AT1G77940, AT1G78010, AT1G78030, AT1G78040, AT1G78070, AT1G78230, AT1G78280, AT1G78420, AT1G78450, AT1G78480,
AT1G78530, AT1G78560, AT1G78620, At1g78690p, AT1G78760, AT1G78780, AT1G78850, AT1G79030, AT1G79160, AT1G79170, AT1G79190, AT1G79290, AT1G79300, AT1G79570, AT1G79600, AT1G79620, AT1G79660, AT1G80060, AT1G80130, AT1G80133, AT1G80230, AT1G80245, AT1G80290, AT1G80380, AT1G80550,
AT1G80580, AT1G80630, AT1G80640, AT1G80930, AT1G80940, AT1G80980, AT1G80990, AT2G01008, AT2G01021, AT2G01023, AT2G01060, AT2G01070, AT2G01422, AT2G01680, AT2G01720, AT2G01790, AT2G01970, AT2G01990, AT2G02061, AT2G02730, AT2G02780, AT2G03230, AT2G03310, AT2G03330, AT2G03360,
AT2G03490, AT2G03913, AT2G04080, AT2G04090, AT2G04100, AT2G04280, AT2G04480, AT2G04495, AT2G04900, AT2G05260, AT2G05500, AT2G05510, AT2G05580, AT2G05590, AT2G05812, AT2G05830, AT2G09838, AT2G10940, AT2G11462, AT2G11910, AT2G12400, AT2G13422, AT2G13440, AT2G13960, AT2G14070,
AT2G14255, AT2G14846, AT2G14910, AT2G15270, AT2G15320, AT2G16290, AT2G16360, AT2G16595, AT2G16660, AT2G16750, AT2G16800, AT2G16810, AT2G16880, AT2G16881, AT2G16990, AT2G17080, AT2G17280, AT2G17540, AT2G17630, AT2G17845, AT2G17930, AT2G17940, AT2G18010, AT2G18190, AT2G18193,
AT2G19000, AT2G19260, AT2G19300, AT2G19630, AT2G19780, AT2G19850, AT2G20110, AT2G20480, AT2G20495, AT2G20625, AT2G20635, AT2G20723, AT2G20780, AT2G20784, AT2G20805, AT2G20830, AT2G20835, AT2G20930, AT2G20940, AT2G21130, AT2G21180, AT2G21187, AT2G21420, AT2G21430, AT2G21440,
AT2G21480, AT2G21570, AT2G21640, AT2G21690, AT2G21700, AT2G22080, AT2G22088, AT2G22155, AT2G22180, AT2G22280, AT2G22340, AT2G22590, AT2G22795, AT2G22820, AT2G22821, AT2G22900, AT2G23118, AT2G23120, AT2G23171, AT2G23348, AT2G23390, AT2G23400, AT2G23840, AT2G24130, AT2G24230,
AT2G24300, AT2G24410, AT2G24420, AT2G24480, AT2G24545, AT2G24560, AT2G24615, AT2G24780, AT2G24945, AT2G25010, AT2G25130, AT2G25185, AT2G25355, AT2G25530, AT2G25625, AT2G25697, AT2G25735, AT2G25737, AT2G25950, AT2G25964, AT2G26511, AT2G26692, AT2G26720, AT2G26810, AT2G26840,
AT2G27310, AT2G27385, AT2G27430, AT2G27480, AT2G27500, AT2G27520, AT2G27630, AT2G27790, AT2G27830, AT2G27950, AT2G28130, AT2G28150, AT2G28360, AT2G28370, AT2G28720, AT2G28920, AT2G29430, AT2G29520, AT2G29620, AT2G29654, AT2G30032, AT2G30680, AT2G30780, AT2G30830, AT2G31005,
AT2G31010, AT2G31218, AT2G31220, AT2G31600, AT2G31610, AT2G31710, AT2G31725, AT2G31850, AT2G31930, AT2G31940, AT2G31990, AT2G32040, AT2G32070, AT2G32090, AT2G32350, AT2G32820, AT2G32970, AT2G33090, AT2G33170, AT2G33260, AT2G33300, AT2G33410, AT2G33420, AT2G33520, AT2G33655,
AT2G33690, AT2G33705, AT2G33847, AT2G33850, AT2G34050, AT2G34060, AT2G34250, AT2G34290, AT2G34300, AT2G34360, AT2G34370, AT2G34380, AT2G34450, AT2G34460, AT2G34530, AT2G34580, AT2G34585, AT2G34590, AT2G34910, AT2G34970, AT2G35080, AT2G35208, AT2G35410, AT2G35450, AT2G35460,
AT2G35470, AT2G35480, AT2G35540, AT2G35580, AT2G35585, AT2G35765, AT2G35970, AT2G36130, AT2G36220, AT2G36320, AT2G36570, AT2G36600, AT2G36810, AT2G36815, AT2G36860, AT2G36895, AT2G36970, AT2G37140, AT2G37200, AT2G37240, AT2G37310, AT2G37320, AT2G37370, AT2G37478, AT2G37480,
AT2G37555, AT2G37580, AT2G37585, AT2G37730, AT2G37780, AT2G37810, AT2G37820, AT2G37910, AT2G37980, AT2G38010, AT2G38025, AT2G38030, AT2G38152, AT2G38240, AT2G38365, AT2G38465, AT2G38480, AT2G38630, AT2G38690, AT2G38730, AT2G38870, AT2G39100, AT2G39210, AT2G39240, AT2G39360,
AT2G39540, AT2G39600, AT2G39620, AT2G39650, AT2G39710, AT2G39725, AT2G39805, AT2G40116, AT2G40130, AT2G40200, AT2G40233, AT2G40280, AT2G40400, AT2G40460, AT2G40480, AT2G40530, AT2G40560, AT2G40600, AT2G40760, AT2G40770, AT2G40780, AT2G40860, AT2G41120, AT2G41130, AT2G41178,
AT2G41231, AT2G41342, AT2G41440, AT2G41451, AT2G41470, AT2G41550, AT2G41600, AT2G41610, AT2G41710, AT2G41730, AT2G41800, AT2G41810, AT2G41870, AT2G41890, AT2G42100, AT2G42150, AT2G42170, AT2G42240, AT2G42270, AT2G42290, AT2G42300, AT2G42310, AT2G42320, AT2G42390, AT2G42425,
AT2G42450, AT2G42520, AT2G42550, AT2G42690, AT2G42700, AT2G42955, AT2G43110, AT2G43140, AT2G43150, AT2G43300, AT2G43440, AT2G43445, AT2G43580, AT2G43590, AT2G43620, AT2G43630, AT2G43850, AT2G43930, AT2G43990, AT2G44060, AT2G44175, AT2G44290, AT2G44340, AT2G44410, AT2G44580,
AT2G44630, AT2G44640, AT2G44800, AT2G44830, AT2G44940, AT2G45161, AT2G45460, AT2G45590, AT2G45600, AT2G45620, AT2G45670, AT2G45685, AT2G45700, AT2G45710, AT2G45780, AT2G45820, AT2G45910, AT2G45990, AT2G46120, AT2G46170, AT2G46200, AT2G46290, AT2G46520, AT2G46535, AT2G46600,
AT2G46630, AT2G46915, AT2G46930, AT2G47115, AT2G47120, AT2G47250, AT2G47330, AT2G47340, AT2G47350, AT2G47530, AT2G47610, AT2G47680, AT2G47690, AT2G47710, AT2G47720, AT2G47830, AT2G47844, AT2G47850, AT2G47890, AT2G47960, AT2G47970, AT3G01160, AT3G01170, AT3G01210, AT3G01325,
AT3G01360, AT3G01430, AT3G01450, AT3G01490, AT3G01520, AT3G01560, AT3G01570, AT3G01572, AT3G01810, AT3G01850, AT3G01860, AT3G01930, AT3G01950, AT3G02250, AT3G02290, AT3G02640, AT3G02645, AT3G02740, AT3G02750, AT3G02790, AT3G02900, AT3G03070, AT3G03150, AT3G03160, AT3G03280,
AT3G03290, AT3G03320, AT3G03580, AT3G03770, AT3G03826, AT3G03847, AT3G03852, AT3G03870, AT3G03890, AT3G03990, AT3G04040, AT3G04270, AT3G04500, AT3G04525, AT3G04830, AT3G04854, AT3G04855, AT3G04890, AT3G05000, AT3G05130, AT3G05170, AT3G05510, AT3G05640, AT3G05670, AT3G05835,
AT3G05905, AT3G05940, AT3G05980, AT3G06035, AT3G06145, AT3G06150, AT3G06160, AT3G06170, AT3G06320, AT3G06520, AT3G06545, AT3G06570, AT3G06630, AT3G06640, AT3G06770, AT3G06778, AT3G06895, AT3G07000, AT3G07010, AT3G07025, AT3G07090, AT3G07200, AT3G07350, AT3G07450, AT3G07470,
AT3G07480, AT3G07660, AT3G07750, AT3G07790, AT3G07850, AT3G07860, AT3G07870, AT3G07910, AT3G07940, AT3G08636, AT3G08640, AT3G08670, AT3G09030, AT3G09310, AT3G09340, AT3G09405, AT3G09440, AT3G09505, AT3G09540, AT3G09550, AT3G09585, AT3G09620, AT3G09630, AT3G09750, AT3G09860,
AT3G09870, AT3G09980, AT3G10130, AT3G10250, AT3G10350, AT3G10405, AT3G10439, AT3G10440, AT3G10526, AT3G10810, AT3G11180, AT3G11405, AT3G11500, AT3G11505, AT3G11530, AT3G11591, AT3G11773, AT3G11890, AT3G11950, AT3G11960, AT3G12345, AT3G12350, AT3G12502, AT3G12587, AT3G12950,
AT3G13020, AT3G13140, AT3G13175, AT3G13226, AT3G13310, AT3G13350, AT3G13430, AT3G13500, AT3G13580, AT3G13686, AT3G13840, AT3G13882, AT3G13910, AT3G14172, AT3G14220, AT3G14320, AT3G14390, AT3G14430, AT3G14431, AT3G14560, AT3G14820, AT3G14870, AT3G14890, AT3G15055, AT3G15160,
AT3G15180, AT3G15200, AT3G15240, AT3G15290, AT3G15357, AT3G15395, AT3G15480, AT3G15520, AT3G15548, AT3G15570, AT3G15585, AT3G15670, AT3G15710, AT3G15760, AT3G15810, AT3G16330, AT3G16350, AT3G16530, AT3G16580, AT3G16680, AT3G16700, AT3G16710, AT3G16750, AT3G16780, AT3G16800,
AT3G16840, AT3G16850, AT3G17080, AT3G17130, AT3G17140, AT3G17150, AT3G17400, AT3G17430, AT3G17640, AT3G17675, AT3G17710, AT3G17712, AT3G17720, AT3G17800, AT3G17920, AT3G18170, AT3G18230, AT3G18250, AT3G18282, AT3G18310, AT3G18362, AT3G18535, AT3G18870, AT3G18880, AT3G19120,
AT3G19200, AT3G19274, AT3G19340, AT3G19370, AT3G19470, AT3G19500, AT3G19520, AT3G19540, AT3G19560, AT3G19630, AT3G19650, AT3G19680, AT3G19910, AT3G19920, AT3G19970, AT3G20150, AT3G20360, AT3G20390, AT3G20710, AT3G20720, AT3G21371, AT3G21380, AT3G21460, AT3G21465, AT3G21620,
AT3G21660, AT3G21790, AT3G21900, AT3G21945, AT3G21950, AT3G22070, AT3G22436, AT3G22440, AT3G22510, AT3G22520, AT3G22770, AT3G22850, AT3G22910, AT3G22980, AT3G23160, AT3G23170, AT3G23171, AT3G23300, AT3G23420, AT3G23660, AT3G24068, AT3G24080, AT3G24150, AT3G24180, AT3G24190,
AT3G24200, AT3G24490, AT3G24518, AT3G24530, AT3G24710, AT3G24840, AT3G24850, AT3G24860, AT3G25030, AT3G25060, AT3G25080, AT3G25200, AT3G25210, AT3G25577, AT3G25580, AT3G25716, AT3G25727, AT3G25805, AT3G25840, AT3G25990, AT3G26080, AT3G26130, AT3G26460, AT3G26470, AT3G26580,
AT3G26590, AT3G26700, AT3G26782, AT3G26930, AT3G26950, AT3G27025, AT3G27110, AT3G27120, AT3G27140, AT3G27200, AT3G27220, AT3G27230, AT3G27520, AT3G27865, AT3G28155, AT3G28216, AT3G28220, AT3G28223, AT3G28230, AT3G28330, AT3G28700, AT3G28950, AT3G28980, AT3G29060, AT3G29170,
AT3G29240, AT3G29310, AT3G29630, AT3G29800, AT3G30460, AT3G30841, AT3G32896, AT3G32905, AT3G41761, AT3G42148, AT3G42150, AT3G42180, AT3G43220, AT3G43230, AT3G43250, AT3G43580, AT3G43740, AT3G44091, AT3G44380, AT3G44620, AT3G44798, AT3G44800, AT3G44840, AT3G44950, AT3G44970,
AT3G45020, AT3G45040, AT3G45050, AT3G45090, AT3G45220, AT3G45245, AT3G45260, AT3G45443, AT3G45770, AT3G45965, AT3G46050, AT3G46070, AT3G46570, AT3G46630, AT3G46730, AT3G46870, AT3G47200, AT3G47540, AT3G47800, AT3G47840, AT3G48120, AT3G48195, AT3G48237, AT3G48240, AT3G48450,
AT3G48460, AT3G48550, AT3G48810, AT3G48940, AT3G49140, AT3G49220, AT3G49230, AT3G49420, AT3G49510, AT3G49645, AT3G49830, AT3G49925, AT3G49970, AT3G50280, AT3G50337, AT3G50340, AT3G50380, AT3G50420, AT3G50610, AT3G50650, AT3G50651, AT3G50682, AT3G50695, AT3G50751, AT3G50845,
AT3G50850, AT3G50860, AT3G50925, AT3G51090, AT3G51130, AT3G51180, AT3G51220, AT3G51390, AT3G51500, AT3G51510, AT3G51660, AT3G51750, AT3G51915, AT3G52030, AT3G52155, AT3G52285, AT3G52470, AT3G52480, AT3G52500, AT3G52680, AT3G52742, AT3G52748, AT3G52830, AT3G53040, AT3G53065,
AT3G53140, AT3G53170, AT3G53400, AT3G53402, AT3G53600, AT3G53690, AT3G53810, AT3G53820, AT3G53890, AT3G53965, AT3G53970, AT3G53990, AT3G54360, AT3G54363, AT3G54366, AT3G54400, AT3G54625, AT3G54802, AT3G54804, AT3G54940, AT3G55020, AT3G55140, AT3G55290, AT3G55350, AT3G55420,
AT3G55430, AT3G55540, AT3G55570, AT3G55573, AT3G55590, AT3G55680, AT3G55690, AT3G55760, AT3G55840, AT3G55920, AT3G55930, AT3G55940, AT3G56120, AT3G56470, AT3G56740, AT3G56790, AT3G57020, AT3G57157, AT3G57210, AT3G57250, AT3G57340, AT3G57450, AT3G57470, AT3G57540, AT3G57570,
AT3G57760, AT3G57780, AT3G57880, AT3G58180, AT3G58210, AT3G58270, AT3G58420, AT3G58795, AT3G58820, AT3G59052, AT3G59068, AT3G59580, AT3G59830, AT3G59890, AT3G59923, AT3G59940, AT3G60070, AT3G60080, AT3G60290, AT3G60300, AT3G60320, AT3G60410, AT3G60420, AT3G60450, AT3G60480,
AT3G60490, AT3G60540, AT3G60710, AT3G60730, AT3G60750, AT3G60805, AT3G60810, AT3G60897, AT3G60972, AT3G60980, AT3G61010, AT3G61117, AT3G61118, AT3G61200, AT3G61260, AT3G61410, AT3G61420, AT3G61540, AT3G61560, AT3G61720, AT3G61770, AT3G61826, AT3G61827, AT3G61829, AT3G61870,
AT3G62000, AT3G62200, AT3G62240, AT3G62320, AT3G62336, AT3G62380, AT3G62528, AT3G62530, AT3G62620, AT3G62710, AT3G62810, AT3G62960, AT3G63270, AT3G63340, AT3G63360, AT4G00030, AT4G00160, AT4G00467, AT4G00525, AT4G00585, AT4G00590, AT4G00870, AT4G00872, AT4G01000, AT4G01130,
AT4G01140, AT4G01270, AT4G01310, AT4G01400, AT4G01410, AT4G01640, AT4G01700, AT4G01703, AT4G01810, AT4G01985, AT4G02040, AT4G02200, AT4G02310, AT4G02370, AT4G02420, AT4G02540, AT4G02760, AT4G02940, AT4G03120, AT4G03460, AT4G03490, AT4G03500, AT4G03610, AT4G04221, AT4G04223,
AT4G04340, AT4G05380, AT4G06534, AT4G06744, AT4G07965, AT4G08330, AT4G08455, AT4G08555, AT4G08867, AT4G08868, AT4G09150, AT4G09340, AT4G09530, AT4G09560, AT4G09580, AT4G09640, AT4G09649, AT4G10030, AT4G10112, AT4G10130, AT4G10140, AT4G10265, AT4G10270, AT4G10390, AT4G10520,
AT4G10740, AT4G10940, AT4G11040, AT4G11177, AT4G11180, AT4G11270, AT4G11440, AT4G11745, AT4G11845, AT4G11876, AT4G12000, AT4G12005, AT4G12010, AT4G12050, AT4G12065, AT4G12240, AT4G12280, AT4G12290, AT4G12382, AT4G12650, AT4G12820, AT4G12825, AT4G12890, AT4G13070, AT4G13110,
AT4G13130, AT4G13220, AT4G13330, AT4G13400, AT4G13440, AT4G13590, AT4G13615, AT4G13840, AT4G13860, AT4G13955, AT4G13970, AT4G13990, AT4G14000, AT4G14090, AT4G14096, AT4G14100, AT4G14280, AT4G14290, AT4G14300, AT4G14320, AT4G14330, AT4G14490, AT4G14500, AT4G14530, AT4G14746,
AT4G14840, AT4G15450, AT4G15475, AT4G15520, AT4G15660, AT4G15680, AT4G15690, AT4G15700, AT4G15750, AT4G15755, AT4G15765, AT4G15770, AT4G15820, AT4G15940, AT4G16140, AT4G16150, AT4G16190, AT4G16270, AT4G16450, AT4G16490, AT4G16500, AT4G16510, AT4G16630, AT4G16940, AT4G16970
